Transcription factor: ZNF525 (zinc finger protein 525)
Species: Homo sapiens
Database: ChEA3 tissue library, ovary
Content: genes co-expressed with the factor in samples of this tissue

Co-expressed genes (300):
ZNF765, ZNF808, NHLRC2, ZNF681, FNTA, ZNF254, ZBTB11, ZNF543, ZNF701, ZNF845, ZNF826P, TTC33, ZNF680, IFNK, RP11-241F15.3, RP5-862P8.2, RRAGD, TMOD2, FZD3, THRAP3P1, CTD-2245F17.3, RSBN1, AC226150.3, RP11-421K23.1, RP11-578F21.1,
MTCO1P31, ZNF160, OR2AL1P, SPATA8, CYCSP4, ZNF148, RPL7P34, ZNF626, SLC25A51P1, ZNF322, QTRT1P1, OR5BE1P, DPRXP5, ZNF800, ZNF252P, ATP5MGL, IL6RP1, RP11-11A5.1, C16orf82, CTSLP8, FCF1P1, BCL9P1, LMOD3, RP11-244J10.1, PLCG2,
RP4-597J3.1, AC006116.13, ANKEF1, SFT2D3, FLACC1, KLF18, KRT17P5, RP11-1180F24.1, NUCKS1P1, ADAMTS8, RP11-297B17.2, SMAD2, GLRX5, IL36A, ANKIB1, RP11-269G24.8, RPL7P60, ZNF528, PCMTD2, ZNF816, ZNF600, AC007560.1, BMS1P21, MRM3P2, ZNF623,
RPL7P24, ZNF33A, TRBV10-3, HNRNPLL, ZBTB44, ZNF268, PPP4R3B, PCMTD1, ZNF737, RP11-44F21.4, HMGB1P11, SCAI, ZBTB41, SLC30A6, STAG2, NR1D2, LMBR1, PPM1A, ZNF550, ZNF93, KAT14, THUMPD1, ZNF253, ZNF649, ZMYM4,
SPAST, OFD1, RO60, SOFU1, DPY19L4, ASB18, ZNF606, ANKRD6, N4BP2, CEP350, RPL26P30, PATJ, SFT2D2, RP11-126O22.4, SLC35A3, SGMS1, ZNF250, CISD1P1, ZNF91, ZNF124, BIRC6, RP11-417N10.3, RICTOR, SLFN11, SAMD9,
IFNA20P, ZBTB10, KANSL1L, PPIP5K2, ZYG11B, RP11-496H15.2, EPM2AIP1, HIPK3, CTD-2547E10.6, ZNF518A, APPL1, AP000705.8, PIAS2, AFTPH, FGD4, RP1-261D10.1, ARF4P1, VCPIP1, ZNF136, ADD3, CTNNB1, KLHDC9, TIA1, SPTLC3, PPP1R9A,
CUL5, SUGT1, UMAD1, MOB1A, MMAA, YWHAZP3, XPO1, FEM1B, FNIP1, SLC14A1, FBXL4, ZNF493, MAN1A2, ZNF100, MAP3K1, ATL2, ZNF836, RBM12B, ALG10B, HBP1, SCAF11, KLHL9, ZDHHC20, EXOC1, PHTF2,
PEX1, SAMTOR, SUDS3, SHOC2, RP11-136F16.2, ADAM12, SRD5A3P1, ANKRD26P3, ZDHHC21, ARHGAP5, PEX13, PHIP, PPEF2, ZNF107, ZNF451, DNAJC10, STEAP2, PREPL, SLC5A3, KRT8P6, GOLM2, RP11-760D2.7, ZSCAN4, LIN7C, PBRM1,
G2E3, CTD-2369P2.10, AKR1B1P6, SLC6A18, MGAT4A, PPP4R2, ATL3, MSR1, AHR, DDX6, CCSAP, OR4D9, UBR2, TC2N, SPG11, CARF, ZNF260, ANAPC16, ZFX, ZNF44, DDX55P1, RP11-841C19.1, AC026369.1, FAM90A25P, ZNF829,
MFN1, RP11-5N19.3, MTCO1P6, NRSN1, HHATL, DCUN1D1, CLN5, DMXL1, GK5, CREBRF, RIMBP3C, RLF, ZNF610, RP4-814D15.2, PAWR, RP11-57K17.1, ZNF321P, ZNF84, SLC44A1, SLC24A5, NDUFB1, ZNF730, PCYOX1, MGA, ZNF700,
ATM, XIAP, NCKAP1, TMEM106B, ZNF813, RP11-504P24.3, AKAP9, KLHL24, APOL4, ZNF770, ZNF772, MORC3, ZNF98, KRIT1, ATF7IP, CREB1, TCP11L2, LPP, TMEM260, NNT, ZNF292, REST, PUM2, SACK1A, CTD-2061E19.1,
PTAR1, DENND1B, ZNF616, ZDHHC15, MYOG, ZNF43, CAND1, UHMK1, ZNF506, ZNF397, STK38L, ZBTB1, MBOAT1, FBXL3, USP33, TBL1XR1, ZNF627, BDP1P, GTF2I, OMA1, DIPK2A, ZNF470, OSBPL10, ZNF564, VPS50
